Gene group: Ribonucleotide reductase subunits (RRM)
Species: Homo sapiens
Database: HGNC gene groups
Description: The importance of ribonucleotide reductase (RNR) lies in its unique ability to catalyze the rate-limiting step of the reduction of ribonucleotides (NDPs) to the corresponding deoxyribonucleotides (dNDPs), the precursors of DNA. Mammalian RNRs consist of two homodimeric subunits, which associate to form the holoenzyme. The large RRM1 dimer contains the catalytic site, whereas the smaller dimer (RRM2 or RRM2B) contains an oxygen-requiring di-iron tyrosyl-radical site, which is essential for catalysis. References: PMID:28416140.
Identifier: HGNC group 3469

Members (3):
- RRM1 (ribonucleotide reductase catalytic subunit M1)
- RRM2 (ribonucleotide reductase regulatory subunit M2)
- RRM2B (ribonucleotide reductase regulatory TP53 inducible subunit M2B)
